bulbo-spinal tract
Danio rerio, Alliance of Genome Resources curated wild-type expression

Brainstem and spinal tract which emerges medial to the caudal intermediate reticular formation and runs caudally along the medial edge of the inferior reticular formation. It is displaced laterally and associates with other tracts in the dorsal part of the funiculus lateralis immediately prior to reaching the spinal cord. The bulbo-spinal tract carries descending spinal projections. From Neuroanatomy of the Zebrafish Brain.

Identifier: ZFA:0000626
Synonyms: tractus bulbospinalis
Parent terms: is a brainstem and spinal white matter
Aspect: zebrafish anatomy

Genes expressed here (2):
- tac1 (tachykinin precursor 1): (Adult, RNA in situ) PMID:22430310
- mt2 (metallothionein 2): (Adult, RNA in situ) PMID:26571427
